# Spondyloepimetaphyseal dysplasia-short limb-abnormal calcification syndrome

Organism: Homo sapiens
Source: Orphanet rare diseases and associated genes

Spondyloepimetaphyseal dysplasia-short limb-abnormal calcification syndrome is a rare, genetic primary bone dysplasia disorder characterized by disproportionate short stature with shortening of upper and lower limbs, short and broad fingers with short hands, narrowed chest with rib abnormalities and pectus excavatum, abnormal chondral calcifications (incl. larynx, trachea and costal cartilages) and facial dysmorphism (frontal bossing, hypertelorism, prominent eyes, short flat nose, wide nostrils, high-arched palate, long philtrum). Platyspondyly (esp. of cervical spine) and abnormal epiphyses and metaphyses are observed on radiography. Atlantoaxial instability causing spinal compression and recurrent respiratory disease are potential complications that may result lethal.

Associated genes (1):
- DDR2 (discoidin domain receptor tyrosine kinase 2): disease-causing germline mutation(s), PMID:19110212

Identifier: ORPHA:93358
Parent terms: is a Spondyloepiphyseal dysplasia and spondyloepimetaphyseal dysplasia
